Organism: Homo sapiens
Source: Harmonizome dataset PFOCR Pathway Figure Associations 2023
Set type: pathway

Genes (33):
LIF, ENG, INHBA, TGFBR3, SMAD7, EGF, RUNX3, WNT11, CREBBP, FOXH1, RUNX2, SMAD3, FOS, MAPK3, BMP4, SMAD2, SKIL, SKI, SMAD5, STAT3, BAMBI, TNF, SMAD4, NOG, SMAD6,
SMAD1, IFNG, JUN, FST, TGFB1, TGFBR2, GAL, SPP1

Set: PMC3103347__F5
Effect of SCGB3A2 on TGFB signaling pathway (Pathway Figure Optical Character Recognition, )
Study: PMC3103347
Link: https://pfocr.wikipathways.org/figures/PMC3103347__F5.html
